Compound: HJ445A
Species: Homo sapiens
Database: Probes & Drugs

Targets (4):
- CYP2C19 (cytochrome P450 family 2 subfamily C member 19): biochemical pActivity 4.73
- CYP2C9 (cytochrome P450 family 2 subfamily C member 9): biochemical pActivity 4.83
- CYP3A4 (cytochrome P450 family 3 subfamily A member 4): biochemical pActivity 4.46
- MYOF (myoferlin): biochemical pActivity 6.77
